Drug targets in DrugBank (Homo sapiens), drug, status and target genes

1-[(4S)-4-amino-5-(1,3-benzothiazol-2-yl)-5-oxopentyl]guanidine (experimental): F2, AHR
1-[2-AMINO-2-CYCLOHEXYL-ACETYL]-PYRROLIDINE-3-CARBOXYLIC ACID 5-CHLORO-2-(2-ETHYLCARBAMOYL-ETHOXY)-BENZYLAMIDE (experimental): F2
1-butanoyl-N-(4-carbamimidoylbenzyl)-L-prolinamide (experimental): F2
2-(2-Hydroxy-Phenyl)-1h-Indole-5-Carboxamidine (experimental): F2, PLAU, PLAT, PRSS1, PLG
2-(2-hydroxy-phenyl)-3H-benzoimidazole-5-carboxamidine (experimental): F2, PLAU, PRSS1
2-(5-CHLORO-2-THIENYL)-N-{(3S)-1-[(1S)-1-METHYL-2-MORPHOLIN-4-YL-2-OXOETHYL]-2-OXOPYRROLIDIN-3-YL}ETHANESULFONAMIDE (experimental): F2, F10
2-(6-CHLORO-3-{[2,2-DIFLUORO-2-(1-OXIDO-2-PYRIDINYL)ETHYL]AMINO}-2-OXO-1(2H)-PYRAZINYL)-N-[(2-FLUOROPHENYL)METHYL]ACETAMIDE (experimental): F2
2-(6-CHLORO-3-{[2,2-DIFLUORO-2-(2-PYRIDINYL)ETHYL]AMINO}-2-OXO-1(2H)-PYRAZINYL)-N-[(2-FLUORO-3-METHYL-6-PYRIDINYL)METHYL]ACETAMIDE (experimental): F2
2-(6-Chloro-3-{[2,2-difluoro-2-(2-pyridinyl)ethyl]amino}-2-oxo-1(2H)-pyrazinyl)-N-[(2-fluoro-6-pyridinyl)methyl]acetamide (experimental): F2
2-Naphthalenesulfonic acid (experimental): F2, PRSS1
2-[2-(4-Chloro-Phenylsulfanyl)-Acetylamino]-3-(4-Guanidino-Phenyl)-Propionamide (experimental): F2
2-[3-chloro-6-[2,2-difluoro-2-(1-oxidopyridin-1-ium-2-yl)ethyl]imino-1-hydroxypyridin-2-yl]-N-[(1R)-1-(3-chlorophenyl)ethyl]acetamide (experimental): F2
2-[N'-(4-AMINO-BUTYL)-HYDRAZINOCARBONYL]-PYRROLIDINE-1-CARBOXYLIC ACID BENZYL ESTER (experimental): F2
2-{2-hydroxy-[1,1'-biphenyl]-3-yl}-1H-1,3-benzodiazole-5-carboximidamide (experimental): F2, PLAU, PRSS1
3-(4-CHLOROPHENYL)-5-(METHYLTHIO)-4H-1,2,4-TRIAZOLE (experimental): F2
3-(7-DIAMINOMETHYL-NAPHTHALEN-2-YL)-PROPIONIC ACID ETHYL ESTER (experimental): F2
3-AMINO-3-BENZYL-9-CARBOXAMIDE[4.3.0]BICYCLO-1,6-DIAZANONAN-2-ONE (experimental): F2
3-Carbamimidamido-1,1-diphenylurea (experimental): F2
3-cyclohexyl-D-alanyl-N-(3-chlorobenzyl)-L-prolinamide (experimental): F2
4-(1R,3AS,4R,8AS,8BR)-[1-DIFLUOROMETHYL-2-(4-FLUOROBENZYL)-3-OXODECAHYDROPYRROLO[3,4-A]PYRROLIZIN-4-YL]BENZAMIDINE (experimental): F2
4-(2,5-DIAMINO-5-HYDROXY-PENTYL)-PHENOL (experimental): F2
4-(5-BENZENESULFONYLAMINO-1-METHYL-1H-BENZOIMIDAZOL-2-YLMETHYL)-BENZAMIDINE (experimental): F2
4-({[4-(3-METHYLBENZOYL)PYRIDIN-2-YL]AMINO}METHYL)BENZENECARBOXIMIDAMIDE (experimental): F2
4-Hydroxyphenylpyruvic acid (experimental): F2, MIF
4-Iodobenzo[B]Thiophene-2-Carboxamidine (experimental): F2, PLAU, F9, PRSS1
4-Oxo-2-Phenylmethanesulfonyl-Octahydro-Pyrrolo[1,2-a]Pyrazine-6-Carboxylic Acid [1-(N-Hydroxycarbamimidoyl)-Piperidin-4-Ylmethyl]-Amide (experimental): F2
4-TERT-BUTYLBENZENESULFONIC ACID (experimental): F2
4-[(3AS,4R,7R,8AS,8BR)-2-(1,3-BENZODIOXOL-5-YLMETHYL)-7-HYDROXY-1,3-DIOXODECAHYDROPYRROLO[3,4-A]PYRROLIZIN-4-YL]BENZENECARBOXIMIDAMIDE (experimental): F2
4-[3-(4-CHLOROPHENYL)-1H-PYRAZOL-5-YL]PIPERIDINE (experimental): F2
5-(DIMETHYLAMINO)-1-NAPHTHALENESULFONIC ACID(DANSYL ACID) (experimental): F2, F7
6-(2-HYDROXY-CYCLOPENTYL)-7-OXO-HEPTANAMIDINE (experimental): F2
6-CARBAMIMIDOYL-2-[2-HYDROXY-5-(3-METHOXY-PHENYL)-INDAN-1-YL]-HEXANOIC ACID (experimental): F2
6-CARBAMIMIDOYL-2-[2-HYDROXY-6-(4-HYDROXY-PHENYL)-INDAN-1-YL]-HEXANOIC ACID (experimental): F2
6-Chloro-2-(2-Hydroxy-Biphenyl-3-Yl)-1h-Indole-5-Carboxamidine (experimental): F2, PLAU, HPN, PRSS1
AC-(D)PHE-PRO-BOROHOMOLYS-OH (experimental): F2
AC-(D)PHE-PRO-BOROHOMOORNITHINE-OH (experimental): F2
AC-(D)Phe-pro-borolys-OH (experimental): F2
AZD-8165 (status not stated): F2
Anisindione (approved): F2, GGCX
Anti-inhibitor coagulant complex (approved): F2, F8, FGB, FGA, F7, F13A1, F5, F10
